Organism: Homo sapiens
Source: Probes & Drugs

Targets (4):
- CYP2C19 (cytochrome P450 family 2 subfamily C member 19): biochemical pActivity 5.6
- CYP2C9 (cytochrome P450 family 2 subfamily C member 9): biochemical pActivity 5.5
- CYP3A4 (cytochrome P450 family 3 subfamily A member 4): biochemical pActivity 5.75
- NPSR1 (neuropeptide S receptor 1): biochemical pActivity 4.9

Compound: PD233512
